# ZNF136 (zinc finger protein 136)

Organism: Homo sapiens
Source: ChEA3 tissue library, retina
Content: genes co-expressed with the factor in samples of this tissue

Co-expressed genes (300):
ZNF880, ZNF253, ZNF181, ZNF780B, ZNF418, WNK3, ZNF737, DYRK1A, ZNF14, ZNF569, ZNF790, ZNF254, ZNF700, ZNF577, BRWD1, GPM6B, ZNF491, ZNF24, ZFP14, ZNF420, PCMTD2, NRIP1, TADA2A, ZNF709, ZNF329,
ZNF763, LRRC49, ZNF776, PRPSAP2, ZNF543, ZNF461, MORC3, TMX4, RAB39B, ZNF791, HSDL1, GPRASP3, ANKRD12, ZNF606, ZNF772, ZNF844, ZNF573, ANKRD46, PNMA8A, SERINC1, USP16, TTBK2, ZNF540, ZNF570, ZNF615,
ZNF180, MINDY2, ZFP30, NAP1L3, TRAPPC8, ZNF555, URI1, ZNF536, POLI, RHOT1, ZNF649, STAG2, CHD6, EPB41L5, ZNF134, COX11, MOSMO, RBM11, RABEP1, ZNF160, ZNF841, ZNF432, ZNF302, MSI2, ITSN1,
BACH1, ZNF578, TARS3, PIAS1, ZNF91, DENND4A, CCSAP, SLC12A6, AC074141.3, ZNF230, ZNF112, ZFP1, CADM2, IGSF11, ZNF260, ZNF350, TAF9B, ZNF568, ZIK1, NLK, XIAP, ZNF534, BCLAF3, KLHL15, CLPX,
ZNF227, ATRX, EID2B, CECR2, TMEM170A, ZNF271P, BRWD3, CRKL, TXNDC16, WBP2NL, ZNF417, NEXMIF, ZNF625, YPEL2, ZNF627, SPOP, ZNF624, ZNF287, ZNF30, CADM1, TIAM1, PAK3, ZNF616, RNF170, ZNF433,
TLK2, ZNF564, ZNF544, CTD-2245F17.3, ZNF614, KDM6A, SEC62, USP10, ZNF671, ABHD17B, PNPLA8, AC074141.1, UBL3, TTC33, CPE, PPM1B, BSPH1, NAPSB, CFAP47, RP11-849F2.7, INTS6L, FAM171B, WDR7, TRIM36, BTBD3,
PPM1E, CEP44, TTC3P1, LRRC37B, ZNF264, ZNF529, KIF3A, C18orf32, TMEM220, SLC9A6, RGPD6, VEZF1, VN1R107P, FAM161A, AGTPBP1, ACBD5, TCEAL7, BBS2, SSX2IP, EPCIP, NDUFA5, LAMTOR3, CRX, ZNF792, PPIG,
CLCN3, SV2B, ZNF594, ZNF626, FSD1L, GPRASP1, KAT2B, GPRASP2, LSM14A, CHD9, PJA2, ATXN7L3B, RALGAPA1, AC025335.1, ZNF443, PAK5, RORA, TRPV1, AFTPH, TAF1, HMGN1, CEP112, KIF21A, CAMSAP1, GLCE,
WDR17, HACE1, FBXL5, NFATC3, ARHGAP12, RSBN1L, C17orf75, ZNF507, ZNF211, KCTD15, FSTL5, SPATA7, ZNF607, KRABD2, ZIM2, MTMR3, PRKACB, TENM1, RPS6KA6, TTC3, EML5, SAXO6, DZIP3, MAP3K1, ATF7IP2,
HOOK1, GKAP1, ANP32A, RP11-255H23.2, KLHDC1, ZNF699, PEG3, RP5-1028K7.3, PCYT1B, PEX1, NAB1, ZBTB6, CLCN4, IMPG2, DOP1A, MYNN, MICU3, NLGN4X, CIRBP, TMED8, COQ7, ZNF549, AMY2B, WDR47, ZNF25,
AKTIP, KDM5B, ZNF781, ZNF43, FSBP, SOCS7, RAD54B, ADCY1, KIFAP3, ACSL6, ICA1L, CBFA2T2, CACNA1F, ZNF609, CEP192, SLC4A10, MTNAP1, ZNF132, MATCAP2, RAB28, ZNF582, CTD-2666L21.1, KDM3B, HTATSF1, PPM1A,
AGO4, CT45A11P, RSBN1, PRKD3, LCA5, ZBTB46, RHPN2, ZNF516, RBSN, OFD1, SYT9, CCDC181, SCAPER, ELF2, ESRRG, DLG4, FEM1B, SECISBP2L, SYP, BBS9, ZRANB1, BIVM-ERCC5, MINAR1, MAOA, SLAIN1
